regulation of protein targeting to membrane
Caenorhabditis elegans, Gene Ontology annotations

Any process that modulates the frequency, rate or extent of the process of directing proteins towards a membrane, usually using signals contained within the protein.

Identifier: GO:0090313
Parent terms: is a regulation of cellular localization; is a regulation of protein targeting
Regulates: regulates protein targeting to membrane
Child terms with annotated genes: positive regulation of protein targeting to membrane (5)
Aspect: biological process
Evidence codes: IMP mutant phenotype

Genes annotated directly (1):
- nra-2 (Nicalin): involved in, IMP PMID:24567339

Further genes annotated to more specific terms (5):
F11C1.7, mff-2, vha-19, mff-1, ccd-5
